# ventral cibarial sense organ neuron V5

Organism: Drosophila melanogaster
Source: Alliance of Genome Resources curated wild-type expression

Gustatory receptor neuron that innervates the ventral cibarial sense organ of the adult pharynx. There is one of these cells, which is unique among pharyngeal sense organ neurons in expressing Gr22d; it also expresses a range of other Gustatory receptors and a few Ionotropic receptors (Chen and Dahanukar, 2017).

Genes expressed here (1):
- Gr9a (Gustatory receptor 9a): (adult stage, in situ reporter) PMID:36692370

Identifier: FBbt:00048148
Synonyms: VCSO V5
Parent terms: is a ventral cibarial sense organ neuron
